Organism: Homo sapiens
Source: GenCC gene-disease validity submissions

Genes (1):
- LIFR (LIF receptor subunit alpha): definitive (autosomal recessive, ClinGen) PMID:7789261 PMID:14740318; supportive (autosomal recessive, Orphanet) PMID:24618404

Disease: Stüve-Wiedemann syndrome
Identifier: MONDO:0011108
